Organism: Mus musculus
Source: DoRothEA, low-confidence levels D and E
Confidence scale: A (highest, curated) to E (lowest, predicted from motifs or co-expression)

Confidence E, positive mode of regulation (430):
2610528J11Rik, 2810459M11Rik, AA986860, Abo, Abtb3, Acp3, Acrbp, Acsf2, Actn1, Adck2, Ahcyl2, AI661453, Akap3, Aldh5a1, Ano9, Anxa8, Arfgef3, Arhgap27, Arhgap30, Arhgef16, Arhgef5, Ascl2, B3galt5, B3gnt8, B4galnt3,
Barx2, Bbox1, Bcl11a, Bcl11b, Bcl2l10, Bcl7a, Bicdl1, Bik, Blnk, Bnipl, Bri3bp, Bspry, Cables1, Calml4, Camsap3, Cbx4, Ccl28, Cd300ld, Cd300ld2, Cd300ld3, Cd300ld4, Cd300ld5, Cd300lf, Cdc42bpg, Cdca7l,
Cdcp1, Cdh1, Cdhr1, Cds1, Cebpa, Celsr1, Cep85, Cgn, Chad, Chmp4c, Chp2, Ckmt1, Clcn3, Cnnm4, Col9a2, Cracdl, Crb3, Crot, Crybg1, Ctnnbip1, Cxadr, Cyp2j13, Cyp2j9, Cyp2s1, Cyp3a11,
Cyp3a13, Cyp3a16, Cyp3a25, Cyp3a41a, Cyp3a41b, Cyp3a44, Cyp3a57, Cyp3a59, Dact2, Dapk1, Dapl1, Dapp1, Ddr1, Def6, Degs2, Dmrta1, Dnah3, Dnal4, Dolpp1, Dop1b, Dsp, Duox1, Dusp15, Edaradd, Efna4,
Elapor1, Elf3, Elmo3, Epcam, Epha1, Epn3, Eps8l1, Erbb2, Erbb3, Erich5, Ermp1, Espn, Esrp1, Esrp2, Evpl, Exph5, F11r, F2rl1, Fam110a, Fam167a, Fat2, Fbp1, Fbxl16, Fermt1, Fhdc1,
Fmo5, Fntb, Folr1, Foxn1, Frat1, Frat2, Frmd4b, Gapt, Gatm, Ggact, Ggt6, Gid8, Gipr, Gjb3, Glod4, Gmnn, Gnmt, Gpr137b, Gpr157, Gprin2, Gpt2, Gramd1c, Gramd2a, Grb7, Grhl2,
Grn, Gsto2, Gstz1, H2-DMb1, H2-DMb2, Hes2, Hmgb3, Homer2, Hook1, Hsbp1l1, Hsd11b2, Hsd17b8, Ifnlr1, Il17re, Il18, Il22ra1, Ildr1, Inava, Ip6k2, Iqank1, Irf5, Irf6, Irx3, Irx5, Itm2c,
Jph1, Jup, Kcnc3, Kcnq1, Kif13b, Klf5, Klhdc7a, Klhl32, Klk1, Klk13, Klk1b1, Klk1b11, Klk1b16, Klk1b21, Klk1b22, Klk1b24, Klk1b26, Klk1b27, Klk1b3, Klk1b4, Klk1b5, Klk1b8, Klk1b9, Krt15, Krt5,
Krt78, Lad1, Large2, Lcn12, Lfng, Limd2, Limk2, Lipm, Lmo7, Lpar5, Lratd1, Lst1, Ltb, Ltb4r2, Ly86, Lypd6b, Magix, Map7, Mapk13, Marveld2, Meak7, Mfsd2a, Mgme1, Mgst2, Misp3,
Mkrn2os, Ms4a14, Mst1r, Mvk, Myb, Myh14, Myo5b, Ncmap, Ndfip2, Nectin1, Nectin4, Nherf1, Nhlh2, Nhsl3, Nipal1, Nipsnap1, Nkpd1, Npas1, Nuak2, Nup210, Oas1a, Oas1b, Oas1c, Oas1d, Oas1e,
Oas1f, Oas1g, Oas1h, Ociad2, Ocln, Otulinl, Ovol1, Ovol2, Pak1, Pank1, Papss1, Pclo, Pdcd4, Pdik1l, Peg12, Pfkfb2, Pfkl, Pgap2, Pgap4, Pkib, Pkp1, Pkp3, Pla2g4d, Plch2, Pld1,
Plekha7, Pllp, Podxl2, Pof1b, Ppfibp2, Ppp1r14d, Ppp2r2c, Prkcz, Prom2, Prrg4, Prss8, Psd4, Ptk2b, Ptk6, Ptpn6, Qprt, Rab11fip4, Rab25, Rab26, Rab27b, Rac2, Ralgps2, Rap1gap, Rapgefl1, Rasal1,
Rasef, Rassf10, Rassf5, Rassf6, Rassf7, Rbbp8nl, Rbm20, Reep4, Rhbdl2, Rhov, Ripk4, Rmi1, Rnaset2a, Rnaset2b, Rnf128, Rnf141, Rnf43, Rnpep, Rorc, Rps6ka1, S100a14, Sack1f, Sack1h, Samd10, Samd13,
Sapcd2, Sbk1, Sc5d, Scnn1a, Sdc1, Sdr16c5, Sdsl, Sema4a, Sema4d, Sema4g, Serinc2, Serpinb5, Sez6l2, Sgpl1, Sgpp2, Sh2d4a, Sh3bp1, Sh3rf2, Shroom2, Shroom3, Shtn1, Slc12a8, Slc16a5, Slc22a23, Slc25a10,
Slc30a2, Slc39a2, Slc43a2, Slc44a3, Slc46a2, Slc7a7, Slc9a7, Smarcd2, Smpd3, Snorc, Sorl1, Sowahb, Sox21, Spint1, Spint2, Spn, Sppl3, Sptbn2, Sptssb, Srd5a1, Srgap3, St14, Stap2, Stom, Strbp,
Stxbp2, Sult1e1, Sult2b1, Syk, Synm, Syt17, Sytl1, Sytl5, Tbc1d10c, Tesmin, Tet3, Tgfa, Them5, Tkfc, Tm7sf2, Tmem131l, Tmem139, Tmem178b, Tmem184a, Tmem254, Tmem40, Tmem52, Tmem63b, Tmem63c, Tmem79,
Tmem80, Tmem86a, Tmem9b, Tmprss13, Tmprss2, Tprn, Trim14, Trim29, Trmt2b, Trp63, Trpv4, Trpv6, Ttc22, Ttc9, Tysnd1, Usp43, Vamp8, Vav3, Wnt10a, Wnt4, Wwc1, Zdhhc12, Zdhhc13, Zdhhc3, Zfp185,
Zfp296, Zfp711, Zfp78, Zfp821, Zyg11a

Transcription factor: Mycl (Mycl proto-oncogene, bHLH transcription factor)
